# SOFINICLINE

Organism: Homo sapiens
Source: Probes & Drugs

Targets (4):
- CHRNB2 (cholinergic receptor nicotinic beta 2 subunit): agonist; cellular pActivity 6.38; drug target
- CHRNA3 (cholinergic receptor nicotinic alpha 3 subunit): cellular pActivity 5.83
- CHRNB4 (cholinergic receptor nicotinic beta 4 subunit): cellular pActivity 5.83
- CHRNA4 (cholinergic receptor nicotinic alpha 4 subunit): agonist; cellular pActivity 6.38; drug target
